SLC7A6OS (Homo sapiens): relations recorded in curated interaction databases

SLC7A6OS interacts with AAR2 (IntAct/BioGRID) [PMID 26186194, 28514442, 28561026]; ACAD11 (BioGRID) [PMID 28561026]; ANP32B (BioGRID) [PMID 35831314]; ASPH (BioGRID) [PMID 28561026]; DHX38 (BioGRID) [PMID 28561026]; EAPP (BioGRID) [PMID 28561026]; ECD (BioGRID) [PMID 28561026]; EFTUD2 (BioGRID) [PMID 28561026]; EHHADH (BioGRID) [PMID 28561026]; FBXO7 (BioGRID) [PMID 27503909]; HNF4A (BIND) [PMID 14988562]; MTHFD1 (BioGRID) [PMID 28561026]; OBSL1 (BioGRID) [PMID 28561026]; POLR3A (BioGRID) [PMID 28561026]; PRPF19 (BioGRID) [PMID 28561026]; PRPF8 (BioGRID) [PMID 28515276, 28561026]; RUVBL2 (BioGRID) [PMID 28561026]; SNRNP200 (BioGRID) [PMID 28561026]; SNRPB (BioGRID) [PMID 28561026]; SNRPD3 (BioGRID) [PMID 28561026]; SNRPG (BioGRID) [PMID 28561026]; TRIM25 (BioGRID) [PMID 29117863]; TSSC4 (BioGRID) [PMID 28561026]; TUBA8 (BioGRID) [PMID 28561026]; WDR5 (BioGRID) [PMID 28561026].
SLC7A6OS interacts with XPO1 (BioGRID) [PMID 26673895].